3-(2-(dimethylamino)isopropoxy)-1-hydroxybenzo(b)naphtho(2,3-d)furan-6,11-dione
Homo sapiens, Harmonizome dataset CTD Gene-Chemical Interactions

Link: http://ctdbase.org/detail.go?type=chem&acc=C560905
Set type: chemical
Association: gene-chemical associations by manual literature curation
Measurement: association by literature curation

Genes (7):
RB1, EGFR, CCND1, MTOR, MYC, CDK2, CDK4
